progressive osseous heteroplasia
Rattus norvegicus, Rat Genome Database disease ontology annotations

A syndrome characterized by infantile onset of dermal ossification followed by progressive bone formation in skeletal muscle and deep fascia that has material basis in heterozygous loss of function mutation in the Gs-alpha isoform of the GNAS gene on chromosome 20q13.32.

Identifier: DOID:0111535
Synonyms: cutaneous ossification; ectopic ossification familial type; familial ectopic ossification; osteodermia; osteoma cutis; osteosis cutis
Parent terms: is a autosomal dominant disease; is a syndrome; is a Metabolic Bone Diseases; is a Heterotopic Ossification; is a Genetic Skin Diseases
Evidence codes: ISO sequence orthology

Genes annotated directly (6):
- Bglap (bone gamma-carboxyglutamate protein): ISO PMID:18422975
- Bmp4 (bone morphogenetic protein 4): ISO PMID:18422975
- Ctnnb1 (catenin beta 1): ISO PMID:18422975
- Gnas (GNAS complex locus): ISO from CTD; ISO from OMIM; ISO from ClinVar PMID:10980525
- Sparc (secreted protein acidic and cysteine rich): ISO PMID:18422975
- Spp1 (secreted phosphoprotein 1): ISO PMID:18422975
